Organism: Rattus norvegicus
Source: Gene Ontology annotations
Aspect: molecular function
Evidence codes: IBA biological aspect of ancestor; IDA direct assay; IEA electronic annotation; ISO sequence orthology; ISS sequence or structural similarity

Genes annotated directly (1):
- Dpys: enables, IDA PMID:7626590; IDA PMID:8307005; IDA (part of UMP catabolic process; occurs in cytosol; has input 5,6-dihydrouracil) PMID:8307005; IDA (part of dTMP catabolic process; occurs in cytosol; has input 5,6-dihydrothymine) PMID:8307005; 4 more

Shown not to apply (5):
- Crmp1 (collapsin response mediator protein 1): enables, IBA
- Dpysl2 (dihydropyrimidinase-like 2): enables, IBA
- Dpysl3 (dihydropyrimidinase-like 3): enables, IBA
- Dpysl5 (dihydropyrimidinase-like 5): enables, IBA
- Dpysl4 (dihydropyrimidinase-like 4): enables, IBA

GO term: dihydropyrimidinase activity
Catalysis of the reaction: 5,6-dihydrouracil + H2O = 3-ureidopropionate.
Identifier: GO:0004157
Parent terms: is a hydrolase activity, acting on carbon-nitrogen (but not peptide) bonds, in cyclic amides
